Organism: Sus scrofa
Source: Gene Ontology annotations
Aspect: biological process
Evidence codes: IEA electronic annotation

Genes annotated directly (1):
- ATP2B4 (ATPase plasma membrane Ca2+ transporting 4): involved in, IEA

GO term: negative regulation of arginine catabolic process
Any process that stops, prevents or reduces the frequency, rate or extent of arginine catabolic process.
Identifier: GO:1900082
Synonyms: down regulation of arginine breakdown; down regulation of arginine catabolic process; down regulation of arginine catabolism; down regulation of arginine degradation; down-regulation of arginine breakdown; down-regulation of arginine catabolic process
Parent terms: is a negative regulation of amine catabolic process; is a negative regulation of amino acid metabolic process; is a negative regulation of small molecule metabolic process; is a regulation of arginine catabolic process
Regulates: negatively regulates L-arginine catabolic process
